# immune dysregulation-polyendocrinopathy-enteropathy-X-linked syndrome

Organism: Drosophila melanogaster
Source: Alliance of Genome Resources disease annotations
Evidence codes: IEA electronic annotation

An autoimmune disease that is characterized by onset in infancy of refractory diarrhea, endocrinopathies, type 1 diabetes mellitus, and dermatitis that has material basis in X-linked recessive mutation in the forkhead box P3 (FOXP3) gene on chromosome Xp11.

Associated genes (2):
- FoxP (Forkhead box P): implicated via orthology, IEA based on FOXP3 (Hsa), Foxp3 (Mmu)
- Zir (Zizimin-related): implicated via orthology, IEA based on DOCK8 (Hsa)

Identifier: DOID:0090110
Synonyms: autoimmune enteropathy type 1; autoimmunity-immunodeficiency syndrome, X-linked; Diabetes Mellitus, Congenital Insulin-Dependent, with Fatal Secretory Diarrhea; Diarrhea, Polyendocrinopathy, Fatal Infection Syndrome, X-Linked; DMSD; Enteropathy, Autoimmune, with Hemolytic Anemia and Polyendocrinopathy
Parent terms: is a secretory diarrhea; is a X-linked recessive disease; is a syndrome; is a autoimmune disease; is a type 1 diabetes mellitus
